X chromosome nondisjunction
Caenorhabditis elegans, WormBase phenotype annotations

The frequency of sex chromosome segregation is perturbed, resulting in the production of exceptional gametes (e.g. ova or sperm) and populations with a sex ratio altered from the rate of 1:500 as observed for control populations.

Identifier: WBPhenotype:0001664
Parent terms: is a chromosome disjunction defective
Child terms with annotated genes: high incidence male progeny (181); XXX progeny (10); nullo X gamete (7); low incidence male progeny (2)

Genes whose perturbation gives this phenotype (3):
- him-1 (Structural maintenance of chromosomes protein 1): (allele) WB:WBVar00143562
- rad-4: (allele) WB:WBVar00089074
- rrf-3 (RNA-directed RNA polymerase): (allele) WBPaper00035246

Further genes annotated to more specific terms (180):
eri-1 C17G10.1 emb-26 him-5 eri-5 atl-1 fbxa-108 syp-2 gsp-2 prp-8 sws-1 smc-3 skr-12 mbk-2 sep-1 him-19 dsb-1 skr-2 mei-1 F25G6.9 C34B2.4 piga-1 hrpk-1 mrt-2 prp-38
sao-1 rsa-1 duo-1 lab-1 T07G12.21 scc-1 mesp-1 gpr-2 parg-1 mei-2 rde-3 deb-1 lex-1 clec-64 plk-2 egl-50 unc-71 eri-3 linc-30 ula-1 mre-11 hpo-9 pept-3 srgp-1 him-7
moc-3 chk-2 F46A9.15 cids-2 such-1 ife-2 T07G12.20 hil-5 zhp-3 lipl-5 skr-13 dpy-28 lin-1 him-4 klp-15 klp-16 T24F1.10 dhc-1 rec-8 zhp-2 mdf-1 gldr-2 nhr-2 htp-1 spig-18
F13D12.5 smc-5 tac-1 cec-5 W09H1.4 klp-7 skr-1 htz-1 H31G24.3 mina-1 syp-3 rpa-2 ogr-2 sgo-1 F56C9.12 C05C10.5 fbf-2 gtsf-1 cra-1 syp-1 W09H1.9 zhp-4 mut-7 hmg-20 F33H2.6
rde-2 mdf-2 coh-1 W09G3.7 hcp-2 C30G12.6 nos-2 ZK177.14 lips-9 sld-2 brd-1 C37F5.2 rad-50 raga-1 cki-2 Y53C12B.1 gpr-1 him-10 cep-1 cids-1 Y43E12A.3 icd-2 unc-86 K02B12.t1 set-2
mut-3 viln-1 emb-30 dpy-21 him-13 him-8 K04C2.t3 rad-51 ctf-4 mrg-1 htp-3 klp-3 F56F4.t1 fkb-7 ess-2 dpy-26 mel-26 zim-1 mob-4 rfs-1 smk-1 xpf-1 him-6 him-11 top-1
old-2 vig-1 him-17 hus-1 brc-1 arx-5 wbp-11 him-2 dcr-1 gcna-1 C34F6.1 him-14 zim-2 Y66D12A.16 arp-6 her-1 npp-18 coh-3 klp-18 bud-13 him-3 ppfr-1 capg-1 htp-2 chkr-2
xnd-1 zim-3 zhp-1 thoc-2 fzy-1
